Gene set: hsa-miR-23b
Species: Homo sapiens
Database: Harmonizome dataset TargetScan Predicted Conserved microRNA Targets
Description: microRNA 23b. microRNAs (miRNAs) are short (20-24 nt) non-coding RNAs that are involved in post-transcriptional regulation of gene expression in multicellular organisms by affecting both the stability and translation of mRNAs. miRNAs are transcribed by RNA polymerase II as part of capped and polyadenylated primary transcripts (pri-miRNAs) that can be either protein-coding or non-coding. The primary transcript is cleaved by the Drosha ribonuclease III enzyme to produce an approximately 70-nt stem-loop precursor miRNA (pre-miRNA), which is further cleaved by the cytoplasmic Dicer ribonuclease to generate the mature miRNA and antisense miRNA star (miRNA*) products. The mature miRNA is incorporated into a RNA-induced silencing complex (RISC), which recognizes target mRNAs through imperfect base pairing with the miRNA and most commonly results in translational inhibition or destabilization of the target mRNA. The RefSeq represents the predicted microRNA stem-loop. [provided by RefSeq, Sep 2009] (NCBI Entrez Gene Database, 407011)
Link: http://www.targetscan.org/cgi-bin/targetscan/vert_70/targetscan.cgi?mirg=hsa-miR-23b
Set type: microRNA
Association: target gene-microRNA associations predicted using conserved miRNA seed sequences
Measurement: association by computational motif search

Genes (1106):
ITGAL, ADGRL2, ALG6, SLC38A1, IGSF8, UBE2R2, WBP2, AUH, SEC14L1, TMED5, TBC1D12, UBL3, RAD51AP1, THAP12, CCSAP, RUFY2, FUT9, CDC23, ZNF395, PPP4R4, MPP2, MRC1, TNFAIP3, DOCK3, PNMA2,
NUP50, PIGX, ANKHD1, COG3, EXOC3L4, CHUK, CLDN12, ADCY1, LIN54, FILIP1, ALDH1A2, CCDC82, LYPLA1, BORA, PRDM10, SMIM9, TJP1, NDUFA3, TNFAIP6, INTU, VEPH1, ZNF287, PKNOX1, PLCXD3, HDX,
CRLF3, CBLN1, FAS, C2orf69, VCAN, ZNF839, ADRA2A, STARD3NL, RBM25, CNTLN, TMEM131L, CIPC, SLC6A14, AUTS2, CALCRL, RAB39B, PIP4K2B, FAM234B, MYL12B, TNRC6A, GALNT12, SHB, KCNIP4, FRA10AC1, NOL4,
CCL7, C5orf63, IYD, BTAF1, HNF4G, ZDBF2, TXLNG, UTP23, CXCL12, BTBD8, CEMIP2, SLC12A1, TXNRD1, TBC1D9, MYH1, ACSS3, SAFB, FANCI, GLB1L3, STAT5B, DNAJC12, ARHGAP20, NAP1L5, QSER1, STK32A,
ORMDL1, SSH2, INTS6, MYCT1, MAP7D2, PKP4, SPSB4, C6orf62, ELF5, COL4A4, SNRPC, WDR36, TOP1, FAXDC2, CLDN14, POU4F2, NCOA6, NLGN4Y, SMIM18, PLEKHF2, PLAU, ESRP1, SEH1L, KPNA4, RAB8B,
GPAT3, NPEPPS, TXNDC15, C12orf76, STK4, CA2, CNN2, CDC40, WTAP, MAGEA5P, N4BP1, DNM3, NEMP1, SNX27, PTP4A2, LOC100533997, STX17, TMOD1, FMR1, VTI1B, ZNF420, CCM2, IL12B, DPH6, FGF2,
ENC1, RBPMS2, SPRING1, TUSC2, RALYL, C3orf52, MADD, SEMA6D, NUAK2, FGD4, RBM47, TMEM263, MTF1, BLCAP, ATRN, DHRS11, CHST10, PROK2, CTCF, MAB21L2, OTUB1, PDXDC1, CEP350, RGS13, EBF3,
NDFIP2, RRAS2, CNOT6L, PAX9, ASF1A, MAGEB2, CCNG1, DPP10, PDPK1, MYH4, SATB2, PDE4B, TMOD2, DLGAP1, SLC7A1, IPMK, TNKS2, PDE7A, SAFB2, ERO1B, PLA2R1, ADNP, SH3BGR, RPIA, IPPK,
SYS1, HMGB2, RPRD2, CPSF4, HYCC2, HAUS6, SNX5, RCHY1, TPST1, ATP11C, CEP63, THUMPD3, MSMO1, CCK, RAI14, SLC1A3, RIPK4, LPAR1, CNR1, CSRNP2, SOWAHC, MOGS, FOXP2, NEK6, CGGBP1,
CBFA2T3, RBM12B, CPLANE1, FAM199X, MAGOHB, CILK1, PRSS35, KDM6A, SWT1, MIER1, MTMR10, DPY19L4, SYT4, ACTN2, NCOA1, LRP5, MAP7, TMEM135, ENTPD5, ATP6V1E1, SS18L2, GPRC5B, TRIB1, RETREG2, B3GNT1,
TGFBR2, RPTOR, FOXA1, CRBN, PPARGC1A, IDH1, MAPRE1, PPP2R5E, NKX2-1, PRRG4, CUL3, ZIC4, SOCS6, MFSD8, SRPK1, SLC25A4, ELOVL3, DUSP5, SATB1, NACC2, CAB39, TGFA, DDX5, DLG2, LRRC31,
LANCL1, MAP4K4, PRDX3, DGKE, PTGER4, MARCKSL1, NR2C1, LZTFL1, FREM1, ZBTB44, LIPH, SEC23IP, ISCA2, TRIM63, TOX, ANO4, SEMA4B, EDARADD, NACC1, ADAM19, MEIS2, SPHKAP, AHI1, ZNF274, FBXO32,
EPS15, NPR3, WHAMM, MEF2A, SPICE1, AKAP12, SPOCK1, ATP6V1B2, RAB11FIP2, OLA1, NLK, SHROOM2, CPEB4, NR6A1, PLPBP, HNRNPU, KLF3, MIA2, PLXNC1, GOLPH3L, MET, USP30, RCN1, KMT5A, HSP90B1,
PNRC2, HAS2, RNF43, GLCE, CASP7, BNIP2, TMEM229A, AFDN, CDC6, DIP2C, MCFD2, MEIS1, MTM1, HOXA3, PTGR2, MFHAS1, ZNRF2, KCNK3, TMPO, HOXB5, ABRAXAS2, PARD6B, PALD1, RAP2B, ATXN3,
WDR37, ZNF280C, BAZ2B, PBRM1, TOX3, DOK6, SPRY2, PTPN14, CTSC, PPIF, ITGB8, DHX15, CSNK1G3, LAMP1, DDAH1, SPTSSB, LGALS8, PNRC1, ATG12, PRMT6, SYNJ1, FYB2, GNPDA1, MCM3AP, ELOVL2,
LHX4, DLX1, LRRC4, PMAIP1, MAP4, ZNF423, JAK1, TMEM150C, FZD5, NRGN, B3GNT5, ATMIN, ZBTB34, DTNA, CHL1, TRIL, SLC25A40, AMBRA1, PNMA1, CELF2, LMAN2, UHMK1, PAK6, GLS, DEPDC1,
PGRMC2, NTS, TRAPPC6B, PPP1R13B, CRISPLD1, PKIA, TLCD5, CTNNBIP1, NEK7, PITPNA, COL11A2, CLK4, LRIG1, NUDT21, PFKFB4, MAP3K9, LBR, OSBPL8, EMSY, KITLG, ATP11B, ELF4, ZNF579, NFIB, ZNF655,
ZNF652, CFDP1, SLC4A4, LMOD3, TECPR1, ASAP1, TMEM101, C18orf54, SLC7A6OS, STAG3L4, HOXB4, RXRG, LASP1, GGNBP2, CFL2, ERBB4, NKX3-2, ZIC1, CEP85L, NSD2, NLGN4X, WBP4, SERINC5, PURB, NEFL,
PPP4R3B, IRF2, ZBTB18, CALCR, TCF24, POU2F1, TGIF1, CAMTA1, KDM7A, GRK2, ZC4H2, VCP, VRK3, WNK1, CCN4, PKDCC, ELF2, UBAP2, CS, CHST3, POGZ, POM121, MATN1, PIK3R3, VPS37D,
SUCO, SLC39A10, FUCA1, ARID3B, PNMA8A, PAK2, UACA, PPM1K, CHST7, TSPYL4, BRWD1, PRKCSH, FNIP1, PDGFA, BLOC1S5, MDFI, HIC1, FBN2, STK35, GAP43, B3GALT2, ISM1, HOXC9, JAZF1, FOXK1,
PTK2B, TSPAN12, NEDD4L, PIKFYVE, ARNT, SH2B3, EGR3, SFRP4, TBC1D15, STK38L, FUT4, M6PR, GRM5, FNBP1L, TENM4, UBE2O, HMGN2, TJP2, ANKRD17, SLC16A6, POM121C, TNRC6B, ESRRG, MAF, TAB3,
CAPRIN1, GPSM1, RABGEF1, RSBN1, C8orf58, ARHGEF6, FOXO4, PPP1R12A, SMS, ETNK1, ARSB, MACF1, SLC6A2, SIX4, SNX24, ZIC5, N4BP2L1, ISL1, FUNDC2, PIK3C2A, ZNF292, EGLN2, JMJD1C, RDH10, ABI3BP,
SEC24A, MDFIC, NT5DC3, ZNF469, NUAK1, TGFBR3, ZMYM2, PRR14L, MYO5C, LRAT, SMARCC1, ZEB1, HDAC7, ZHX1, PLEKHH2, CIB2, CASK, WARS2, PPP2R3A, PLAG1, WASF3, PRTG, ZBTB43, PDIA6, DACH1,
PIGS, E2F6, TTC7B, ADGRG2, FKBP7, ZC3H12C, CHSY3, JCAD, MAP3K21, TSHZ3, NEU1, ACVR1C, SEPTIN3, TCF20, PPP1R16B, TNPO1, FBXO11, AFF3, REEP1, CTDSPL, IL6R, THAP2, CELF1, GLYR1, WASL,
MYH2, YWHAG, ANKRD50, MAP3K20, HOOK2, CPOX, NUDT3, HAPLN1, SEPTIN11, RPS10-NUDT3, HS6ST3, DYDC2, ALDH1L2, SETD1B, SETD2, TRPC3, FOXL2, TMEM38B, KDM4A, LGSN, MRC2, CLK3, VCPKMT, BCL9L, MEX3C,
GHITM, PAQR9, CHST11, SV2A, GABRB3, GNG2, HOXD10, ELL2, BET1, NCBP1, REPS2, OBI1, DNAJC6, TMEM33, RAP1A, CSNK2A1, USP53, WASF1, PRKCE, CMIP, JADE1, NFIX, OTP, IL11, MICU3,
RET, EML4, CD163, DTL, USP5, PHF20L1, PTPN11, DOCK7, TMEM178B, FRAT2, DAPK1, FZD7, SESN2, EPHB2, CLCN3, DYRK1A, YES1, NEDD4, CPEB2, CREG2, ZNF654, GXYLT1, CAMSAP2, HEXIM1, MRPL50,
RBL2, MAPK1IP1L, TMED7, MAT2A, DYRK2, MAP3K5, LRCH1, TANC2, FOXD2, WDR33, ZNF572, RTF1, STRN4, CSNK1G1, ZYG11B, ARHGAP27, UBE2D1, ARL6IP1, ZNF697, NUDT10, UVRAG, TNRC6C, COL4A1, GJA1, S100PBP,
ZFP2, SETX, VGLL2, LHFPL2, ATP6V1C1, INPP5A, PRDM1, SDCBP, EPAS1, ZBTB2, STX12, RAPGEF2, FAM135B, UBE2D3, KCNH1, APPBP2, MFAP5, BICD2, MTMR9, MTSS1, FBXL14, SLC25A36, SLC5A3, JAM3, TENM1,
CSNK2A2, NRXN3, CTR9, STAU2, HOXC4, CREBZF, TRIOBP, TIA1, SYNGAP1, FKBP5, WNK3, MAML1, TEAD1, WBP1, CTTNBP2NL, TRERF1, KPNA1, SPIN1, ZNF793, NAA15, SOX11, MIMS2, SIM2, CNOT2, THSD7A,
CCNL2, ADRA2B, USP6NL, PRKD3, ZKSCAN1, G3BP2, CBLL1, NIPSNAP2, SREK1IP1, CLASP2, SLIT1, MAP3K1, ROBO2, SIX2, TNFSF13B, IRF1, RAB35, SLC71A1, RAD17, AMER1, NADK2, EEA1, ARNT2, SMAD5, MSL2,
ACVR2B, IPO8, CCDC71L, XTBD1, CEP20, HNRNPA2B1, ZFHX3, FBN1, JARID2, SALL2, TRRAP, FGF14, UBIAD1, ANXA2, SMCO1, ABCA1, MKX, TGFB2, SLC25A13, NUCKS1, ABL2, CEBPA, TMEM109, CCDC6, DAB2IP,
LINC02872, CASD1, DNAJC11, RREB1, LIMK2, HMGA2, ELK3, DCDC1, SLC36A2, DENND1B, ZNRF3, GREM1, GCC1, SIX1, DMXL1, SLC1A1, THRB, FOSB, IPO5, ST8SIA1, SBNO1, DMBX1, UBA6, KCNK5, RNF141,
CDK17, SFXN5, SCN2A, CCND1, CAPN6, XYLT1, AFF1, CHST15, SIRPA, MBTD1, MAP7D1, ZBTB9, BCLAF1, HS6ST2, HELZ, PXDN, RETREG3, DIRAS2, THRAP3, TRPS1, ELOA, UBN2, BMPR1B, PREB, GPBP1,
IGDCC3, WAC, MIDN, DLD, DCBLD2, ATP2B4, SPCS2, RAP1B, BLOC1S2, CERT1, EOGT, SRGAP1, FRAT1, GSK3B, DUSP16, ZCCHC2, SMC5, NR1D2, HTR2C, TRDMT1, PHF21B, FLNB, SET, RAD23B, PPP1CB,
PAPOLG, ZFHX4, PLAGL1, EPN1, HOXA11, CKAP4, ARPP19, MARCKS, PDCD4, TPM3, IRS2, LRCH2, ATXN7L3, MAGI1, HIPK2, EGLN1, TLN2, FGFR3, SPOPL, CHD7, TENT5D, ARHGEF5, ULK2, NDC1, TMEM87B,
RUNX2, TMEM170B, PLEKHA8, USP31, SS18L1, NDRG4, SLC12A2, ATXN7L3B, SGK1, APOLD1, PPM1D, HIVEP2, FAM107B, HOXC11, CPD, RORA, SLC16A2, BTLA, CREBBP, AEBP2, TMEM64, IL21R, KLHL5, NUFIP2, CRTAP,
GCNT2, RBM12, CCNT2, CNNM2, KBTBD8, MSI1, ERLIN2, KHNYN, SLC28A3, USP24, RUNX1, PHACTR2, DCP2, PRP4K, VDR, CNNM1, SFRP1, FBXO33, EPN2, SLC39A14, PTGFR, KMT2D, PICALM, YIPF6, ASXL1,
TET3, CDS2, VGLL3, OXSR1, PCDH19, USF3, KPNA3, BCL11A, DLGAP2, PCDHAC2, PCDHAC1, LSAMP, PCDHA10, PCDHA11, PCDHA12, PCDHA13, NRK, MYCBP, PCDHA2, PCDHA3, PCDHA1, PCDHA6, PCDHA7, PCDHA4, PCDHA5,
PCDHA8, PCDHA9, APAF1, MAP3K3, IPCEF1, PPP3CA, FAM222B, SLC25A53, EIF4E3, IHH, ETV1, EFNA5, ERBIN, IL6ST, EBF1, MGAT3, GTPBP10, MON2, ZNF518A, WASF2, SRGAP3, VAPA, BNIP3L, MED12L, CYBRD1,
PBX1, PTEN, BCL2, AFF2, TIGIT, MDM4, CADM3, EPG5, SNX30, RUNX1T1, MACC1, TMEM120B, ENAH, TENT4B, MOB1B, XIAP, TET2, LPGAT1, TLK1, ADAMTS6, ARHGAP5, TMEM268, PTAR1, TPD52, MITF,
ADAMTS5, MYO6, SYNPO2, IGF2BP1, EXOC5, ATXN7, SIK2, ST7L, NFIA, TRABD2B, SLC22A23, LPP, RRP15, TK2, STRN, PHF19, SOS1, CUX1, TMCC3, PURA, LONRF2, YOD1, MYOCD, MVB12B, GAB1,
TASOR, COX15, ANTXR2, NAP1L1, EIF4EBP2, PALS1, PLEKHM3, KLHL28, ATXN1, TENT5A, PRRG1, WIPF2, CBX5, NOL4L, SMAD3, UBE2K, RCOR1, LIN28B, VAPB, SGCD, RASSF8, PRPF40A, SLC15A2, USP46, AMMECR1,
MAST4, DCUN1D5, ARHGEF7, SOX6, PTPRB, BTBD7, GDAP2, NEGR1, TENT5C, GABRB2, HSPA12A, OTUD4, WWC2, FAM117B, GREM2, GABRA4, PPM1A, BMPR2, TBC1D30, PRRC2B, PGR, NAA50, FZD4, SMCR8, SH3PXD2A,
KLHL15, ZC3H12B, ZNF81, QKI, BBX, BNC2
